Organism: Homo sapiens
Source: DIANA-TarBase v9

Targets supported by HITS-CLIP (441):
ENSG00000271741, ARHGAP26, MYO5C, HEG1, PHF3, IRF2BP2, RPS21, LEF1, LURAP1L, AMFR, PHTF2, YAP1, DBF4, NBEAL2, R3HDM1, NFIA, CARM1, MAPK8, ZNF275, PELI1, ZMIZ2, SF3B4, RBM23, UBA2, RASA1,
PPM1E, CUL4B, PAAF1, ANKIB1, TAOK1, FAM168B, API5, MAPT, ARHGAP42, FUT8, C1QTNF3-AMACR, U2AF1, BRD8, UBE2N, SMAD3, USP34, CDC5L, ATG5, LRIG3, ZNF362, EIF4G2, PACRGL, OPA1, NRBP1, TFAM,
WDR43, DUSP16, NCOA6, NFAT5, CNOT3, GLYR1, ZNF664, CHD1, CAPRIN1, SERBP1, MRPL21, TBCEL, TMCC1, NEO1, NREP, CDC50A, PBRM1, CADM2, RPRD2, PKP4, ARID1A, SETD5, DDHD1, DGKH, NR2F2,
TMF1, ADIPOR1, ASH1L, NUP155, SLC39A9, MACO1, CERCAM, DYNC1LI1, ARFGAP3, SAP130, ENSG00000291313, AMD1, TNRC6B, DNAJC10, STXBP5, SLC19A1, MALSU1, CCAR1, MYOF, HIPK3, XPOT, RYBP, SRPRA, FNBP1, RNF168,
BPTF, TUBGCP5, KIAA1549L, SYTL2, KIAA0586, POLR3C, IKBIP, ENSG00000283321, SDK2, CREB3L1, RRAS2, ROCK2, OTUD6B, APPL1, NSD2, TRRAP, RAP1GDS1, LAPTM4A, AP2A2, ACOT8, TPM4, TXNRD1, PPP1R11, NRXN1, NLGN4X,
UBAP2, EIF5, PDGFC, TUBD1, FAT3, SLF2, SUSD6, BAZ2B, FAM193A, TAOK3, LPGAT1, KMT2C, WNT7B, CCPG1, TBL1X, BIRC3, PPP2CA, MICAL3, CASK, ALDH3A2, HIF1A, ZNF384, CCND2, SF1, LIN54,
MCTS2, MAST4, MTDH, LMBR1, TRAPPC8, BIRC6, SETD2, GRHL1, FAM120A, RHOA, GFRA1, GGA1, GPD2, SRCAP, RASA2, DMXL2, QRSL1, LNPK, CTNNB1, ZNF106, CBX6, INO80D, CAMTA2, DDHD2, ANKRD46,
KLHL24, PTBP3, PCBP2, CGRRF1, NAA25, PHC3, IVNS1ABP, MCM3, ZBED6, FBN2, ZFP91, LRRC8B, ZDHHC17, SHOC2, GNL1, RPL6, TOX4, ABI2, OSTF1, STXBP2, TSC22D2, MAPK9, ANP32B, CALM1, PPP1CC,
MLEC, SAMD4B, SMG1, SLC31A1, RNF114, CD47, HCCS, EFTUD2, RNF19A, AP1G1, PCBP3, CKAP5, PRTG, EMSY, RSU1, REC8, CNBP, GPBP1, PFKFB2, FSAF1, ATP5MK, ATP6V1G2-DDX39B, NUTF2, VTI1B, ERBIN,
YWHAQ, TTC27, MYB, ERBB2, FAM114A1, ZNF281, DOCK4, RAPGEF2, AMACR, EPB41L5, ASAP1, MCMBP, UBE2H, BBS7, JDP2, GARS1, PTP4A2, ENSG00000282034, TMEM248, DDB1, MBNL2, RECQL, SNRNP200, ZMYM6, GRIN2A,
HERC1, STRN, ANTXR1, UBXN4, PLOD2, XRN2, TRAK2, AKIRIN2, COX18, CD2AP, FEZ1, HERC4, SCYL2, TJP1, SON, YEATS2, CYP24A1, APOLD1, DCLK1, STIM2, EXOC5, BLTP2, CRACD, DDX39A, RNF11,
ENSG00000289791, SLC30A5, ESCO1, TTLL5, ZNF609, STEAP2, PAPOLA, JPH1, TRA2B, GOSR2, AGL, TM9SF2, MAPK14, DNMT1, IRX3, DDX5, UNC13B, NEDD1, ASCL1, NUP160, BAG4, ENSG00000268400, EP400, SLC5A3, GAS2L3,
FBXO28, ACADVL, ZFYVE9, TRAPPC4, ADGRG2, CMTM4, AGAP1, DDX39B, ORC2, SLTM, SMG7, SMAD2, HMGA2, ENSG00000289720, NHLRC2, ATM, ZFHX3, CTDSPL2, UBQLN2, UBFD1, ATP5PB, PDCD6IP, HAPSTR1, USP9X, HMGN3,
LARP1, UCK2, PPFIA1, ZFP91-CNTF, PHF6, TMTC2, ZFP36L2, NCOA3, CTNND2, PTPN9, BORCS7-ASMT, SPRED2, ITCH, HIPK1, DDX56, SIKE1, THRAP3, STK40, CAMTA1, CDYL, MED13L, VPS13C, CRACDL, PTCH1, IPO7,
WASHC4, CHD7, ENSG00000286001, DMXL1, PPP1CB, CLIP1, PAF1, ADRB2, PHKB, SRSF11, SETDB1, CDH11, STRN3, TIMM8A, PURA, QSER1, BORCS7, NOTCH2, SYNCRIP, TCF20, MSH2, RABGAP1L, CCNA2, N4BP2, ROBO2,
KIF1A, ENC1, WDR26, NR4A2, INTS3, AP3M1, NR2C2, REEP1, ARL6IP5, CHD9, CNIH1, BLTP1, NRAS, TRPS1, BMPR2, VDAC2, EP300, GTF3C5, TRIM33, AQR, HTT, UBR5, HUWE1, REEP5, GTF3C3,
SH3GL3, PDCD6, MAT2A, BICD2, KLHL15, DDX1, TUG1, PCNX1, CREBBP, HIVEP2, EEA1, EIF3J, GTF3C4, HARS1, MELK, LRRC36, FAM91A1, CACNA2D1, PTEN, PRR14L, FOXP2, RHOBTB1, SEPTIN10, DHX9, ADNP,
ZNF335, SHISAL1, ZNF277, SYNE2, VPS13D, C6orf62, SLC71A2, VEGFC, SEPTIN7, FAM222B, MGA, ARPP21, ELK3, DDR1, CDK13, LEMD3

Targets supported by HITS-CLIP, PAR-CLIP (71):
- CNOT1 (CCR4-NOT transcription complex subunit 1)
- KAT6A (lysine acetyltransferase 6A)
- ZNF207 (zinc finger protein 207)
- ZFAND6 (zinc finger AN1-type containing 6)
- LONRF1 (LON peptidase N-terminal domain and ring finger 1)
- KPNB1 (karyopherin subunit beta 1)
- TRERF1 (transcriptional regulating factor 1)
- DESI2 (desumoylating isopeptidase 2)
- SEPTIN2 (septin 2)
- TNPO1 (transportin 1)
- ZMYND8 (zinc finger MYND-type containing 8)
- AMMECR1L (AMMECR1 like)
- DYNLL2 (dynein light chain LC8-type 2)
- BZW2 (basic leucine zipper and W2 domains 2)
- RC3H2 (ring finger and CCCH-type domains 2)
- SLC20A1 (solute carrier family 20 member 1)
- ZNF618 (zinc finger protein 618)
- ATF7IP (activating transcription factor 7 interacting protein)
- SP3 (Sp3 transcription factor)
- MAPK6 (mitogen-activated protein kinase 6)
- RBIS (ribosomal biogenesis factor)
- MINDY2 (MINDY lysine 48 deubiquitinase 2)
- TCP1 (t-complex 1)
- SMC3 (structural maintenance of chromosomes 3)
- EIF2S3 (eukaryotic translation initiation factor 2 subunit gamma)
- RBM15B (RNA binding motif protein 15B)
- IGFBP4 (insulin like growth factor binding protein 4)
- DDX47 (DEAD-box helicase 47)
- GFPT1 (glutamine--fructose-6-phosphate transaminase 1)
- LRPPRC (leucine rich pentatricopeptide repeat containing)
- BBX (BBX high mobility group box domain containing)
- CLTC (clathrin heavy chain)
- LYST (lysosomal trafficking regulator)
- ATP11B (ATPase phospholipid transporting 11B (putative))
- ZNF532 (zinc finger protein 532)
- MED13 (mediator complex subunit 13)
- RLIG1 (RNA 5'-phosphate and 3'-OH ligase 1)
- SRRM2 (serine/arginine repetitive matrix 2)
- ELAVL1 (ELAV like RNA binding protein 1)
- FOXP4 (forkhead box P4)
- NRIP1 (nuclear receptor interacting protein 1)
- UBE2G1 (ubiquitin conjugating enzyme E2 G1)
- ACTN4 (actinin alpha 4)
- TRIO (trio Rho guanine nucleotide exchange factor)
- ARHGAP21 (Rho GTPase activating protein 21)
- NUP153 (nucleoporin 153)
- SMCHD1 (structural maintenance of chromosomes flexible hinge domain containing 1)
- WNK1 (WNK lysine deficient protein kinase 1)
- EWSR1 (EWS RNA binding protein 1)
- TOP1 (DNA topoisomerase I)
- SLC38A2 (solute carrier family 38 member 2)
- YLPM1 (YLP motif containing 1)
- MACF1 (microtubule actin crosslinking factor 1)
- CYB5R4 (cytochrome b5 reductase 4)
- CD44 (CD44 molecule (IN blood group))
- CXCL5 (C-X-C motif chemokine ligand 5)
- CCT4 (chaperonin containing TCP1 subunit 4)
- SLC30A1 (solute carrier family 30 member 1)
- G3BP1 (G3BP stress granule assembly factor 1)
- MARCKSL1 (MARCKS like 1)
- UBA1 (ubiquitin like modifier activating enzyme 1)
- TBL1XR1 (TBL1X/Y related 1)
- PSME4 (proteasome activator subunit 4)
- RTCA (RNA 3'-terminal phosphate cyclase)
- NMT1 (N-myristoyltransferase 1)
- UGCG (UDP-glucose ceramide glucosyltransferase)
- TRIP12 (thyroid hormone receptor interactor 12)
- LSM6 (LSM6 homolog, U6 small nuclear RNA and mRNA degradation associated)
- UBP1 (upstream binding protein 1)
- NUP35 (nucleoporin 35)
- PUF60 (poly(U) binding splicing factor 60)

Targets supported by PAR-CLIP (316):
AAR2, AASDHPPT, ABHD4, ABHD5, ABL2, ABTB2, ACTN1, ADAM17, ADGRL2, AGO2, AGO3, AGPAT1, AHCYL1, AHNAK, AIF1L, ALCAM, ALDH1A2, ALG3, ALPI, AMMECR1, ANKRD17, AQP3, AREL1, ARF3, ARHGAP5,
ARID5B, ARIH1, ARL8A, ARPC2, ASAP2, ASPH, ASXL2, ATF7, ATG14, ATXN2L, BAZ1A, BCL2, BCL2L11, BECN1, BRD2, BRI3BP, BUB3, C2orf69, CAMK4, CAPZA2, CCDC117, CCDC88C, CCL3, CCNB1, CCNB2,
CCT2, CD83, CDC37, CDON, CELF1, CELF2, CENPW, CEP104, CFL1, CITED2, CLCN5, CMC2, COPA, COPS3, COPS4, COPS5, COX4I1, COX7A2, CPNE3, CPSF6, CPT1A, CRIPT, CRKL, CSNK1G3, CSRNP1,
CTCF, CYP51A1, DAB2, DBNDD2, DCAF12, DCBLD2, DDX17, DDX21, DHX38, DR1, DUSP1, DYNC1H1, EEF2, EGR1, EIF2AK2, EIF3G, EIF3I, EIF4B, ELK4, ENAH, ERH, ERO1A, ETNK1, FAF2, FBL,
FCHSD2, FGF2, FLOT2, FN1, FNDC3A, FOXN2, FUBP3, GADD45A, GLCE, GLG1, GLO1, GLRX2, GNB1, GOLGA3, GOLGB1, GOLPH3, GORASP2, GPCPD1, GPX8, GSTP1, H3-3B, HADHB, HERPUD1, HLA-B, HPS3,
IGF1R, IKZF1, IKZF2, INHBB, ITSN2, JMJD1C, JUP, KCNN2, KCTD15, KDELR1, KIAA1143, KLF5, KLHDC10, KMT2A, KMT2B, KMT2E, KPNA2, LAMC1, LDB1, LEO1, LGALS3BP, LGALS8, LGR4, LHFPL2, LIPG,
LMO4, LUZP1, MAP1LC3B2, MARCHF6, MARS1, MBNL1, MCL1, MCM6, MCM7, MCM8, METAP2, METTL22, MIEF1, MIER3, MMD, MOB1B, MPV17L2, MT-ATP6, MTHFS, MTMR4, NAGPA, NCOA2, NFATC3, NFE2L2, NOG,
NOL11, NSD3, NUCKS1, NUDCD1, NUP98, OAT, OLFM1, OR4K13, ORC3, OXR1, PARP1, PARP2, PES1, PHF10, PIEZO1, PIWIL1, PKN1, PLAG1, PLAGL2, PLD6, PLEC, PLSCR1, PNN, POFUT3, POGZ,
PPP2R1A, PPP4R3B, PPRC1, PPTC7, PRCC, PRDX1, PRRC2A, PSMB2, PSMD13, PTBP1, PTGR1, PTPN23, PWWP2A, QKI, R3HDM4, RAC3, RAD23B, RBM12, RBM38, RBM39, RCN1, RDX, REPIN1, REV3L, RGS16,
RIC1, RMND5A, RNF10, RNF138, RPL37, RPS20, RPS6KC1, RRP7A, RXRB, SART3, SCAF11, SCAF4, SELENOT, SLBP, SLC1A5, SLC25A16, SLC25A6, SLC30A6, SLC7A5, SLCO4A1, SLIRP, SMARCA5, SMARCB1, SMC1A, SMDT1,
SNX12, SNX19, SPOPL, SPRED1, SPTBN5, SREK1IP1, SRSF2, SRSF9, SSR1, ST14, STAG2, STX16, SWAP70, SWT1, TCF12, TENM2, TENT5C, TFRC, TMBIM6, TMEM242, TMEM259, TMEM39A, TMEM64, TMPO, TMX2,
TNKS2, TOR1AIP2, TPP1, TPX2, TTC6, TUBA1B, TUBB, UBALD2, UBE2D2, UBE2D3, UBE2Z, UHMK1, UNC119B, USP10, USP54, USP6NL, VAPB, VIRMA, VPS35, WDFY1, WDR3, WDR45B, WWC1, XPO7, YTHDF3,
ZBTB20, ZBTB34, ZBTB43, ZC3H12C, ZCCHC3, ZFR, ZMAT3, ZMIZ1, ZMYM2, ZNF385A, ZNF462, ZNF644, ZNF649, ZNF711, ZNF714, ZNRF3

Targets supported by qCLASH (1):
DSG2

microRNA: hsa-miR-582-3p
